microRNA set: positive regulation of B cell receptor signaling pathway (GO:0050861)
Species: Homo sapiens
Database: miEAA, GO Annotations mature

microRNAs (2):
- hsa-miR-18a-5p
- hsa-miR-19a-3p
